regulation of neural retina development
Mus musculus, Gene Ontology annotations

Any process that modulates the rate, frequency, or extent of neural retina development, the progression of the neural retina over time from its initial formation to the mature structure. The neural retina is the part of the retina that contains neurons and photoreceptor cells.

Identifier: GO:0061074
Parent terms: is a regulation of developmental process
Regulates: regulates neural retina development
Aspect: biological process
Evidence codes: IMP mutant phenotype

Genes annotated directly (3):
- Six3 (sine oculis-related homeobox 3): involved in, IMP PMID:20890044
- Ptf1a (pancreas specific transcription factor, 1a): involved in, IMP PMID:17075007
- Dll4 (delta like canonical Notch ligand 4): involved in, IMP PMID:22323600
